MAGI1
Homo sapiens, Harmonizome dataset Pathway Commons Protein-Protein Interactions

membrane associated guanylate kinase, WW and PDZ domain containing 1. The protein encoded by this gene is a member of the membrane-associated guanylate kinase homologue (MAGUK) family. MAGUK proteins participate in the assembly of multiprotein complexes on the inner surface of the plasma membrane at regions of cell-cell contact. The product of this gene may play a role as scaffolding protein at cell-cell junctions. Alternatively spliced transcript variants encoding different isoforms have been identified. [provided by RefSeq, Jul 2008] (NCBI Entrez Gene Database, 9223)

Link: http://www.ncbi.nlm.nih.gov/gene/9223
Set type: interacting protein
Association: protein-protein associations from low-throughput or high-throughput protein-protein interaction data
Measurement: association by data aggregation

Genes (422):
CSMD2, ADGRB1, MRGBP, USP48, TUFM, H2AC4, OPHN1, EIF4ENIF1, TMPRSS11A, CPVL, KIAA1671, BRWD1, MAP7D1, CALCOCO2, NRF1, DENND3, LATS2, ELFN1, PRG4, PKM, RAG1, PREX2, IMMT, SLC25A10, SSX2IP,
ATM, MED12L, MPDZ, TPP1, KMT2A, PDZD11, TUBB6, ERBIN, FUBP3, KIF12, RFX7, PTPN13, KIF1B, CKAP4, PRRC2A, ITGAL, SUCLG1, PTPN14, TBK1, H3-3A, CTBP1, TMEM131L, SNRPF, AMOT, PLEKHA1,
CSPP1, MCM4, NAV3, RBFA, DIRAS2, RPS2, SEC11C, GIGYF1, ANAPC1, CDV3, NPC1L1, NPTX2, EP400, KARS1, AHNAK2, XKRX, DNAJB12, TNS2, DACT1, ATP6V1D, ETV6, MYO18A, LZTS2, CCP110, UBA52,
ACACA, H2BC14, FOXC2, ZZEF1, TBKBP1, CNTROB, PCBP2, ALPK3, TXN, UBTF, IL6R, CYBA, DDX51, ATP5F1C, PHF20, ACTN4, MUC5AC, RUNX1, SETX, SMTN, PDS5B, CEP170, SACS, PLEKHH1, AJAP1,
LGALS7B, HCFC2, LIMS1, SGO2, ABCA9, NCOR2, SERPINH1, S100A9, KIF20B, LRP2, GTF3C4, RAB11FIP5, SORBS1, ACACB, HOXB5, XYLT1, NINL, SYNPO, INSM1, FLNA, STXBP4, UQCRFS1, ATP5PO, NFIL3, CACNA1G,
LUZP1, BZW1, JUN, CPSF2, SMARCA5, SSTR3, ARID5B, EHHADH, BAHCC1, NOTCH2, IGF2BP2, KIRREL1, MTHFD1L, PLOD2, KCNG3, TRAK1, TP53BP2, PALD1, BICRA, CFL1, TJP1, PADI2, ABCA1, CDK5RAP2, CYLD,
PARD3, AP4B1, PSMA3, EXOSC1, TEX2, DNAH8, DDN, TPH1, PLEKHA7, MAST4, CHAF1B, KALRN, CDH1, CLEC11A, PSMC1, POP4, MYC, HADHB, PALS1, KLF10, ZBTB18, AHNAK, CALD1, KIAA0319, DYNLRB1,
RBM15, ZBTB40, USP10, GSK3B, ATN1, CNOT4, MIB1, IL16, MAGEB10, GEMIN5, MYO1D, RIMS2, FZD10, ZNF106, ADRB1, ZC3H7B, DLL1, MIDEAS, DUSP15, SDHA, MPHOSPH9, ABCB1, TENM2, ZNF586, SNRPD2,
PKP4, TRABD2A, CDC26, NRDC, ST6GALNAC6, ZNF703, ETV3, DPM1, FRMD6, RBM39, SPATA31H1, TAF2, DENND6B, FN1, LCN12, NCKAP5L, PHLDB2, BPTF, AGPAT1, PTBP1, MFHAS1, CCDC85C, TNFRSF18, SMYD4, AMOTL1,
CEP192, FAM117B, MAP3K7, RAD50, PFDN2, SHE, ADNP, ZC3H18, POLG, WDFY3, SIPA1L2, ZFHX3, CNOT11, FANCM, KCNJ10, ADAMTS20, TUBB3, CFAP91, SIPA1L3, SUCLG2, CEP152, HSPB1, RBFOX2, MAP3K5, NOTCH1,
PLA2G4A, RPS6KA3, PHF6, NPR1, ABRA, SHANK2, LGALS1, SQOR, OFD1, CROCC, NME7, SFN, PSMD2, DIP2B, RPP30, SPICE1, CEP85, YAF2, ARG1, PITX2, TRAP1, PATJ, ZNF541, CENPV, HOXA10,
MAX, SH3RF1, LIMD1, PPA2, PDLIM4, RRM1, TNPO1, FRMPD4, LIN7C, HSD17B4, SNX19, ARFGAP1, MAP1A, MCTP2, RPL26L1, CCM2L, GBP2, USP36, JCAD, RBM10, WIPF1, RPS27L, FCHSD2, SYNE1, PAK4,
PRR11, CAVIN3, S100A8, PDHA2, RPS21, GPR158, RAPGEF2, RPS6KA1, RASA1, USP54, PRKAR1B, SKIC2, OTUD4, MUC3A, ACTC1, IL1B, TJP2, MAP3K1, TCHP, RAC1, NCOR1, ARID4B, CBFB, GRIP1, FASTKD1,
BUB1, IQGAP1, KIAA1549, GFPT1, MCF2L2, ECPAS, DDX24, PML, RUNX2, UBA1, NOMO2, SIPA1L1, SAMD9L, BRD10, OBSCN, LBX2, EPC1, UBC, IGSF5, CSF1, RRP1B, CEP55, TDG, ASIC3, SEC16A,
TUBA4A, CEP72, SBNO2, QPCTL, CPAP, ANLN, PPP1R13B, RALGAPA1, PLEKHG1, CTR9, MACF1, NET1, ERP44, AGK, SMC6, ZNF740, H1-1, H2AZ1, TBL2, FAF2, FZR1, CNTN5, PLEKHA5, DAG1, SDF4,
MRPL14, MRTFA, NIN, CYP2U1, TFAP2A, TRRAP, CGN, NAIP, PGD, MATN4, GABRR1, PPIP5K2, FERMT3, RPS6KA2, CDC42EP1, POLR3A, WBP1, MIPOL1, HK1, DDX47, NUP98, TNRC6B, LATS1, TRPM1, RPRD2,
HNRNPC, CLSTN1, KANK2, C4A, LOX, WBP2, PPP2R3B, AIFM2, MOB1A, DYNC1LI1, DHX58, RADIL, RPS16, FOSL2, CLCN5, ZNF354B, ENTR1, TNR, MTRF1, CTNNB1, HIRA, LRP1B
